DECLINING HEMOGLOBIN TRAJECTORY IN BLOOD DONORS
Homo sapiens, Enrichr library GWAS Catalog 2025

Set type: genes mapped to variants associated with a trait
Resource: https://www.ebi.ac.uk/gwas

Genes (9):
- CTH (cystathionine gamma-lyase)
- AUTS2 (activator of transcription and developmental regulator AUTS2)
- GPATCH2L (G-patch domain containing 2 like)
- MAGI1 (membrane associated guanylate kinase, WW and PDZ domain containing 1)
- BFSP1 (beaded filament structural protein 1)
- CDH13 (cadherin 13)
- GAS7 (growth arrest specific 7)
- FLOT2 (flotillin 2)
- PPP2R2A (protein phosphatase 2 regulatory subunit Balpha)
